# TG(20:3n6/18:1(11Z)/22:2(13Z,16Z))

Organism: Homo sapiens
Source: Harmonizome dataset HMDB Metabolites of Enzymes
Set type: metabolite
Association: protein-metabolite associations by manual literature curation
Measurement: association by literature curation

Genes (34):
- PLB1 (phospholipase B1)
- LPL (lipoprotein lipase)
- APOC3 (apolipoprotein C3)
- MOGAT3 (monoacylglycerol O-acyltransferase 3)
- APOB (apolipoprotein B)
- APOE (apolipoprotein E)
- CPT1B (carnitine palmitoyltransferase 1B)
- LIPE (lipase E, hormone sensitive type)
- DGAT2 (diacylglycerol O-acyltransferase 2)
- CPT1A (carnitine palmitoyltransferase 1A)
- PNLIP (pancreatic lipase)
- MGLL (monoglyceride lipase)
- DGAT1 (diacylglycerol O-acyltransferase 1)
- LIPA (lipase A, lysosomal acid type)
- LIPF (lipase F, gastric type)
- CPT2 (carnitine palmitoyltransferase 2)
- PNPLA3 (patatin like domain 3, 1-acylglycerol-3-phosphate O-acyltransferase)
- PNLIPRP1 (pancreatic lipase related protein 1)
- LIPC (lipase C, hepatic type)
- MOGAT1 (monoacylglycerol O-acyltransferase 1)
- SLC27A1 (solute carrier family 27 member 1)
- MOGAT2 (monoacylglycerol O-acyltransferase 2)
- APOA5 (apolipoprotein A5)
- CEL (carboxyl ester lipase)
- CD36 (CD36 molecule (CD36 blood group))
- APOA1 (apolipoprotein A1)
- LIPG (lipase G, endothelial type)
- MTTP (microsomal triglyceride transfer protein)
- CETP (cholesteryl ester transfer protein)
- P4HB (prolyl 4-hydroxylase subunit beta)
- APOA4 (apolipoprotein A4)
- PNPLA4 (patatin like domain 4, phospholipase and triacylglycerol lipase)
- PNLIPRP2 (pancreatic lipase related protein 2 (gene/pseudogene))
- CES1 (carboxylesterase 1)

Link: http://www.hmdb.ca/metabolites/HMDB53763
